# PMC7300082-41598 2020 66556 MOESM11 ESM.xlsx-Supplementary Table 10-FOSL1 FOSL1

Organism: Homo sapiens
Source: Enrichr library Rummagene transcription factors
Set type: gene sets mined from supplementary tables of open-access papers
Resource: https://rummagene.com/

Genes (48):
- COX6B1 (cytochrome c oxidase subunit 6B1)
- FKBP5 (FKBP prolyl isomerase 5)
- MMP3 (matrix metallopeptidase 3)
- SPEG (striated muscle enriched protein kinase)
- SNX2 (sorting nexin 2)
- BHLHE23 (basic helix-loop-helix family member e23)
- LMNB1 (lamin B1)
- EIF2AK3 (eukaryotic translation initiation factor 2 alpha kinase 3)
- DCX (doublecortin)
- MAOA (monoamine oxidase A)
- JAM3 (junctional adhesion molecule 3)
- CXCL5 (C-X-C motif chemokine ligand 5)
- TRIM26 (tripartite motif containing 26)
- PF4 (platelet factor 4)
- INPP4B (inositol polyphosphate-4-phosphatase type II B)
- GPX3 (glutathione peroxidase 3)
- PF4V1 (platelet factor 4 variant 1)
- MCCC2 (methylcrotonyl-CoA carboxylase subunit 2)
- RPS2 (ribosomal protein S2)
- XK (X-linked Kx blood group antigen, Kell and VPS13A binding protein)
- PPP1CA (protein phosphatase 1 catalytic subunit alpha)
- CD40 (CD40 molecule)
- CXCL6 (C-X-C motif chemokine ligand 6)
- TRIB3 (tribbles pseudokinase 3)
- S100A1 (S100 calcium binding protein A1)
- ECSIT (ECSIT signaling integrator)
- KIF5C (kinesin family member 5C)
- HSPA1L (heat shock protein family A (Hsp70) member 1 like)
- TAF13 (TATA-box binding protein associated factor 13)
- PRC1 (protein regulator of cytokinesis 1)
- CTSC (cathepsin C)
- KRT4 (keratin 4)
- MGMT (O-6-methylguanine-DNA methyltransferase)
- OVOL2 (ovo like zinc finger 2)
- PEX11A (peroxisomal biogenesis factor 11 alpha)
- EPSTI1 (epithelial stromal interaction 1)
- HMGB2 (high mobility group box 2)
- STK25 (serine/threonine kinase 25)
- CTPS1 (CTP synthase 1)
- CRAT (carnitine O-acetyltransferase)
- HOXD12 (homeobox D12)
- GSN (gelsolin)
- APAF1 (apoptotic peptidase activating factor 1)
- PRMT3 (protein arginine methyltransferase 3)
- HSPE1 (heat shock protein family E (Hsp10) member 1)
- HK1 (hexokinase 1)
- HHEX (hematopoietically expressed homeobox)
- GPC1 (glypican 1)

Study: PMC7300082
